# negative regulation of SNARE complex assembly

Organism: Sus scrofa
Source: Gene Ontology annotations
Aspect: biological process
Evidence codes: IEA electronic annotation

Any process that decreases the frequency, rate or extent of assembly of the SNARE complex. The SNARE complex is a protein complex involved in membrane fusion; a stable ternary complex consisting of a four-helix bundle, usually formed from one R-SNARE and three Q-SNAREs with an ionic layer sandwiched between hydrophobic layers.

Genes annotated directly (2):
- ANKRD27 (ankyrin repeat domain 27): involved in, IEA
- PRRT2 (proline rich transmembrane protein 2): involved in, IEA

Identifier: GO:0035544
Parent terms: is a negative regulation of protein-containing complex assembly; is a negative regulation of vesicle fusion; is a regulation of SNARE complex assembly
Regulates: negatively regulates SNARE complex assembly
